endoplasmic reticulum tubular network organization
Drosophila melanogaster, Gene Ontology annotations

A process that is carried out at the cellular level which results in the assembly, arrangement of constituent parts, or disassembly of the endoplasmic reticulum (ER) tubular network. The ER tubular network is the ER part that that has membranes with high curvature in cross-section.

Identifier: GO:0071786
Synonyms: endoplasmic reticulum tubular network organisation; ER tubular network organisation; ER tubular network organization
Parent terms: is a endoplasmic reticulum organization
Child terms with annotated genes: endoplasmic reticulum tubular network formation (1); endoplasmic reticulum tubular network maintenance (1); endoplasmic reticulum tubular network membrane organization (3)
Aspect: biological process
Evidence codes: IBA biological aspect of ancestor; IEA electronic annotation; IMP mutant phenotype

Genes annotated directly (3):
- Lnpk (Lunapark): involved in, IEA; IBA
- Rtnl1 (Reticulon-like1): involved in, IMP PMID:36952540
- Rtnl2 (Rtnl2): involved in, IMP PMID:36952540

Genes annotated directly: involved in, IBA (4):
CG30177, CG5539, Kr-h2, ReepA

Further genes annotated to more specific terms (2):
Arl6IP1, atl
